PC(16:0/22:5(7Z,10Z,13Z,16Z,19Z))
Homo sapiens, Harmonizome dataset HMDB Metabolites of Enzymes

Link: http://www.hmdb.ca/metabolites/HMDB07990
Set type: metabolite
Association: protein-metabolite associations by manual literature curation
Measurement: association by literature curation

Genes (77):
- ABCB4 (ATP binding cassette subfamily B member 4)
- APOA5 (apolipoprotein A5)
- ARFGAP1 (ARF GTPase activating protein 1)
- ATP10A (ATPase phospholipid transporting 10A (putative))
- ATP10B (ATPase phospholipid transporting 10B (putative))
- ATP10D (ATPase phospholipid transporting 10D (putative))
- ATP11A (ATPase phospholipid transporting 11A)
- ATP11B (ATPase phospholipid transporting 11B (putative))
- ATP11C (ATPase phospholipid transporting 11C (ATP11C blood group))
- ATP8A1 (ATPase phospholipid transporting 8A1)
- ATP8A2 (ATPase phospholipid transporting 8A2)
- ATP8B1 (ATPase phospholipid transporting 8B1)
- ATP8B2 (ATPase phospholipid transporting 8B2)
- ATP8B3 (ATPase phospholipid transporting 8B3)
- ATP8B4 (ATPase phospholipid transporting 8B4 (putative))
- ATP9A (ATPase phospholipid transporting 9A)
- BDH1 (3-hydroxybutyrate dehydrogenase 1)
- CEPT1 (choline/ethanolamine phosphotransferase 1)
- CHKA (choline kinase alpha)
- CHPT1 (choline phosphotransferase 1)
- CLC (Charcot-Leyden crystal galectin)
- LCAT (lecithin-cholesterol acyltransferase)
- LPCAT1 (lysophosphatidylcholine acyltransferase 1)
- LPCAT2 (lysophosphatidylcholine acyltransferase 2)
- LPCAT3 (lysophosphatidylcholine acyltransferase 3)
- LRAT (lecithin retinol acyltransferase)
- LYPLA1 (lysophospholipase 1)
- LYPLA2 (lysophospholipase 2)
- MOGAT2 (monoacylglycerol O-acyltransferase 2)
- PCTP (phosphatidylcholine transfer protein)
- PCYT1A (phosphate cytidylyltransferase 1A, choline)
- PCYT1B (phosphate cytidylyltransferase 1B, choline)
- PEBP1 (phosphatidylethanolamine binding protein 1)
- PEBP4 (phosphatidylethanolamine binding protein 4)
- PEMT (phosphatidylethanolamine N-methyltransferase)
- PITPNA (phosphatidylinositol transfer protein alpha)
- PITPNB (phosphatidylinositol transfer protein beta)
- PITPNM1 (phosphatidylinositol transfer protein membrane associated 1)
- PITPNM2 (phosphatidylinositol transfer protein membrane associated 2)
- PITPNM3 (PITPNM family member 3)
- PLA2G10 (phospholipase A2 group X)
- PLA2G12A (phospholipase A2 group XIIA)
- PLA2G12B (phospholipase A2 group XIIB)
- PLA2G15 (phospholipase A2 group XV)
- PLA2G1B (phospholipase A2 group IB)
- PLA2G2A (phospholipase A2 group IIA)
- PLA2G2C (phospholipase A2 group IIC)
- PLA2G2D (phospholipase A2 group IID)
- PLA2G2E (phospholipase A2 group IIE)
- PLA2G2F (phospholipase A2 group IIF)
- PLA2G3 (phospholipase A2 group III)
- PLA2G4A (phospholipase A2 group IVA)
- PLA2G4B (phospholipase A2 group IVB)
- PLA2G4C (phospholipase A2 group IVC)
- PLA2G4D (phospholipase A2 group IVD)
- PLA2G4E (phospholipase A2 group IVE)
- PLA2G4F (phospholipase A2 group IVF)
- PLA2G5 (phospholipase A2 group V)
- PLA2G6 (phospholipase A2 group VI)
- PLB1 (phospholipase B1)
- PLCD3 (phospholipase C delta 3)
- PLD1 (phospholipase D1)
- PLD2 (phospholipase D2)
- PLD3 (phospholipase D family member 3)
- PLD4 (phospholipase D family member 4)
- PLD6 (phospholipase D family member 6)
- PLSCR1 (phospholipid scramblase 1)
- PLSCR2 (phospholipid scramblase 2)
- PLSCR3 (phospholipid scramblase 3)
- PLSCR4 (phospholipid scramblase 4)
- PLSCR5 (phospholipid scramblase family member 5)
- PLTP (phospholipid transfer protein)
- PNPLA6 (patatin like domain 6, lysophospholipase)
- PTDSS1 (phosphatidylserine synthase 1)
- SCGB1A1 (secretoglobin family 1A member 1)
- SGMS1 (sphingomyelin synthase 1)
- SGMS2 (sphingomyelin synthase 2)
